Organism: Homo sapiens
Source: Harmonizome dataset Reactome Pathways 2024
Set type: pathway
Association: protein-pathway associations from curated pathways
Measurement: association by literature curation

Genes (56):
- BCL10 (BCL10 immune signaling adaptor)
- CDC73 (cell division cycle 73)
- CTR9 (CTR9 component of Paf1/RNA polymerase II complex)
- DERL1 (derlin 1)
- H2BC1 (H2B clustered histone 1)
- H2BC11 (H2B clustered histone 11)
- H2BC12 (H2B clustered histone 12)
- H2BC13 (H2B clustered histone 13)
- H2BC14 (H2B clustered histone 14)
- H2BC15 (H2B clustered histone 15)
- H2BC17 (H2B clustered histone 17)
- H2BC3 (H2B clustered histone 3)
- H2BC4 (H2B clustered histone 4)
- H2BC5 (H2B clustered histone 5)
- H2BC9 (H2B clustered histone 9)
- HLA-A (major histocompatibility complex, class I, A)
- HLA-B (major histocompatibility complex, class I, B)
- HLTF (helicase like transcription factor)
- LEO1 (LEO1 component of Paf1/RNA polymerase II complex)
- PAF1 (PAF1 component of Paf1/RNA polymerase II complex)
- PCNA (proliferating cell nuclear antigen)
- PEX10 (peroxisomal biogenesis factor 10)
- PEX12 (peroxisomal biogenesis factor 12)
- PEX13 (peroxisomal biogenesis factor 13)
- PEX14 (peroxisomal biogenesis factor 14)
- PEX2 (peroxisomal biogenesis factor 2)
- PEX5 (peroxisomal biogenesis factor 5)
- PRKDC (protein kinase, DNA-activated, catalytic subunit)
- RAD18 (RAD18 E3 ubiquitin protein ligase)
- RNF144A (ring finger protein 144A)
- RNF152 (ring finger protein 152)
- RNF181 (ring finger protein 181)
- RNF20 (ring finger protein 20)
- RNF40 (ring finger protein 40)
- RPS27A (ribosomal protein S27a)
- RRAGA (Ras related GTP binding A)
- RTF1 (RTF1 homolog, Paf1/RNA polymerase II complex component)
- SELENOS (selenoprotein S)
- SHPRH (SNF2 histone linker PHD RING helicase)
- SKIC8 (SKI8 subunit of superkiller complex)
- TMEM129 (transmembrane protein 129, E3 ubiquitin ligase)
- UBA52 (ubiquitin A-52 residue ribosomal protein fusion product 1)
- UBB (ubiquitin B)
- UBC (ubiquitin C)
- UBE2A (ubiquitin conjugating enzyme E2 A)
- UBE2B (ubiquitin conjugating enzyme E2 B)
- UBE2D1 (ubiquitin conjugating enzyme E2 D1)
- UBE2D2 (ubiquitin conjugating enzyme E2 D2)
- UBE2D3 (ubiquitin conjugating enzyme E2 D3)
- UBE2E1 (ubiquitin conjugating enzyme E2 E1)
- UBE2J2 (ubiquitin conjugating enzyme E2 J2)
- UBE2L3 (ubiquitin conjugating enzyme E2 L3)
- UBE2N (ubiquitin conjugating enzyme E2 N)
- UBE2V2 (ubiquitin conjugating enzyme E2 V2)
- VCP (valosin containing protein)
- WAC (WW domain containing adaptor with coiled-coil)

Gene list: E3 ubiquitin ligases ubiquitinate target proteins
Link: https://reactome.org/PathwayBrowser/#/R-HSA-8866654
